mitochondrial genome maintenance (GO:0000002)
Rattus norvegicus, miEAA, GO Annotations indirect mature

microRNAs (1):
- rno-miR-1-3p
